Organism: Mus musculus
Source: Enrichr library Allen Brain Atlas
Set type: genes expressed above or below the brain average in a brain structure
Resource: http://www.brain-map.org/

Up-regulated or higher (301):
Fem1a, P2ry12, Aire, Mpg, Cep72, Myo5b, APOBEC3B, Ptpn6, Rreb1, Pou2af1, Trip13, Kin, Pde6a, C3ORF14, Ahsg, Wnt1, Yipf5, Spaca1, Hnf4g, Nup43, Erich1, Sox18, C11ORF49, Mybpc3, Slco2b1,
Dmwd, Vill, Esyt3, Plcz1, Tmem218, Klk12, Meltf, Fjx1, Trim28, Tceal9, Fzd3, Fbxo16, Cmpk1, Cmtm4, St14, Marcksl1, Plxnc1, Ppox, Rfc5, Ilkap, Nanp, Cyp2e1, Cdhr1, Sec16a, Prr15l,
Adcy4, Ftcd, Crisp2, Vldlr, Abca8b, Selenok, HIST1H2BI, Hps1, Ergic1, Rnpepl1, Lenep, E2f2, Crtc2, B3gat2, Erlin1, C8ORF33, Cer1, Zbtb35, Xrcc6, Abtb1, Capn9, Dnajb11, Sbsn, Ccnb1, Entr1,
Tsga10ip, Snx22, Kcne2, Ypel1, Alkbh2, LOC102288414, Trim27, Slitrk5, Mphosph6, Ttc4, Npy2r, Axl, Pold2, Fyco1, Carm1, Agtr1a, Mdp1, Fut2, Elk3, Nt5dc2, Slc16a14, Trmt5, Rhbdd1, N4bp2l1, Glce,
Foxo1, Apln, Abhd16b, Grhl1, Nle1, Cnga2, Slc44a3, C1ORF74, Slc44a4, Lypd1, Senp7, Prph2, Prph, Eif2b2, Clec11a, Ucp2, Slc15a1, Gps2, Rtn4rl1, Nkain2, Nol11, Crispld1, Ppm1j, Slc2a10, Il24, Glra3,
Tcf23, Adcy5, Scn5a, Neurl1a, Sstr5, Nmt2, KIAA0020, Bik, Lrrc42, C4ORF17, Gprin1, Cdk19, Gspt2, Msx2, Gprc6a, Poglut2, Epha6, Sele, Pkia, Sf3a1, Cdrt4, Nipbl, Spint1, Kremen2, C19ORF25,
Cav1, Scgb3a2, C1ORF177, Map3k15, Armc7, Rab27a, Filip1, Hinfp, Ppm1g, Unc5d, Chic2, Ccdc42, Chl1, Tm4sf4, Tox3, Trim25, Shmt1, Adm, Slc25a43, Dhrs11, Mcoln2, Melk, Sox8, Krt1, Pax9,
Tram1l1, Prss21, Slc25a22, Tpd52l1, Lat2, Pwp1, Pnck, Slc25a35, Slc67a1, Il17b, Btn1a1, Il2rg, Fndc7, COMMD3-BMI1, Ecel1, Hsd3b1, Slc43a1, Septin6, Bcl9l, Amigo3, Trim24, Trhr, Cops8, Plk5, Tmlhe,
Nucb2, Six1, Stn1, Zfp263, Ppp1r7, Fance, Elmo3, Pcdh18, Lancl2, Ift122, Tek, Styk1, Adcy6, Lmo7, Klk4, Smoc1, Ndn, Ccrl2, Dlg5, Cyp1a2, Tmem120b, Rassf1, Paqr3, Abcg2, Rnf121,
CYP4F22, Kif23, Erf, Mrps18c, Vil1, Ndufaf3, Atxn1, Rcc1l, Aup1, Ptger4, Ralgps2, Gnat3, Kcnv2, Serp2, C16ORF93, Smpd4, Acvr2a, Trmt2a, Otol1, Cldn10, Rhbdf2, Saa1, Slc52a2, Gcc2, Cdc42ep5,
Plscr4, Chchd6, Ulbp1, Ca8, Pias3, Tnfaip3, Angel2, Pkig, Pex3, Acot8, Dmbt1, Crp, Smpdl3b, C17ORF50, Eif4a3, Crim1, Itgb8, Xkr8, Acy1, Abca12, Lsm12, Gtf2f2, Sdcbp2, Tns2, Foxj3, Rtl3,
Proc, Gmds, Crtap, Efna1, Fgf2, Aldh18a1, Nme3, Pak3, Prkab1, Meig1, Wwp2, Camk2d, Pbld1, Rprm, Kng1, Abcc6, Abhd14b, Pigm, Otulinl, Nfxl1, Eml6, Rnf130, Crb1, Pxn

Down-regulated or lower (300):
Thy1, Aldoa, Plekhh1, Nfasc, Klc4, Pde7a, Acss2, Tubb2b, Ttyh2, Inpp5a, Gfra3, Eppin, Tspan2, Pstk, C1ql4, Prkcb, Eeig1, Chchd3, Ttll10, ISY1-RAB43, Dscc1, Nudt18, Agl, Hmmr, Atp11a,
Cga, Ptprm, Cdc25b, Tnxb, ERVFRD-1, Ddrgk1, Hpf1, Vezf1, Adam9, Pym1, Gpr37l1, Rufy2, Eif4a2, Ciz1, Nmral1, Cpne3, Sirt2, Eogt, ZNF91, Esam, Pde3a, C17ORF89, Lypla1, Antkmt, Cldn11,
Ugt8a, Kbtbd12, Cd109, Sik3, Clic4, Zmynd19, Plekhg3, Col4a3, Tcirg1, C9orf72, Gtf2a1, KIAA1244, Gbe1, Cox5a, Rdh14, Wscd1, Map3k4, Paqr5, Mocs2, Atp1b3, Gp9, Ankrd24, Fndc5, Rgs5, Hadhb,
Nudcd1, Gpm6a, Rusc1, Pnn, Adck5, Slc38a2, Nr0b2, Dnajc11, Ndufab1, Rabac1, Adamtsl3, Or1j1, Pramel13, CYP2F1, Mcm8, Ttll9, Pnpla6, C1galt1c1, Pcdh10, Dmac2l, Zcchc17, Immp2l, Atp5f1a, Cebpg, Snx29,
Kif13a, Tmem132c, Dcaf8, Zfp260, Sod1, Letm2, Rpl7l1, Eno2, Lpar6, Gsn, Cldn5, Eci1, Stard5, Rasa4, Lyrm4, Unc5b, Tsc22d3, Ppp1r14a, Emb, Gart, Omp, Csf1, Klk6, Thada, Hjv,
Cyp27a1, Copa, Tpo, Mag, Anxa5, Hcn3, Fpgs, Llgl1, Col11a2, Npc1, Scn4b, Cox7b, Klhdc8a, Aspa, Qdpr, Vegfb, Fam78b, Clvs1, Hspa8, Chchd10, Pcdhb3, Wwp1, Opalin, St8sia1, Fsd1,
Psat1, Arrdc3, Map2k6, Il6st, Cadps, Slc72a1, Ca2, Riiad1, Noc2l, Sod3, Snx14, Lpar1, Bpgm, Hcn2, Immt, Arhgef10l, Zranb1, Drc4, Bsdc1, Samd10, Gramd2b, Kiss1r, Slc25a39, Pfdn5, Slc27a4,
6430548M08Rik, Arfgef2, Idh3b, Gtpbp8, Lpin1, Stxbp3, Kcnj10, Nde1, Grhl2, Spag16, Noxa1, Urod, Serpina11, Zdhhc9, Calcb, Tektl1, Ppard, Ptchd1, Evi2a, Gdpd3, C2ORF88, Pcdhb11, ZNF804B, C16ORF13, Cpeb2,
Mlph, Osbpl1a, Bach2, Nr1i2, Plxnb3, Kif5a, Gp2, Phlpp1, Gyg1, Clstn2, Sec61b, Rprd1b, Hsp90b1, Tmtc4, Dmap1, Cntnap2, Pdcl3, Zfp689, Ndrg1, Drg1, Atg4a, Steap2, Tm7sf3, Tut1, Cops3, Ptafr,
Pi4k2a, Ddr1, Septin4, Scn1a, Tmt1a, Tspan17, Nfatc3, H1f6, Slc16a1, Tuba1a, Tchp, Fnbp1, Faf2, Apcs, Taldo1, Cops5, Gatm, C9ORF69, Nus1, Suclg1, Pcgf2, Ppie, Pcdhb15, Tnrc6a, Slc28a3,
Erc1, Mog, Ggcx, Icam1, Tom1l2, Olfm4, Stip1, Fgf18, Shc1, Enpp2, Gpx4, Cyb561d1, Klhl9, Deptor, Adipor2, Gtse1, Tpst2, Dtd1, Rps6ka4, KIAA0930, Chodl, Tpi1, Snupn, Fam53c, Ccdc120,
Iars2, C2ORF44, Csrp1, Reps2, Cpsf2, Hspg2, Ddit3, Cdr2l, Asl, Actr1a, Or52b4, Nfatc2, Snx19, Brdt, Oat, Txndc17, Uqcr10, Rrp1b, G6pdx, Fbxw5, Sowahb, Spast, Mppe1, CTSV

Gene list: Cortical amygdalar area, posterior part, lateral zone, layer 2
